Gene list: classical complement pathway
Species: Homo sapiens
Database: Harmonizome dataset Biocarta Pathways
Description: The classical complement pathway is one of the three biochemical pathways of the complement system. It is activated by antigen-bound antibodies. (Pathway Ontology, PW_0000503)
Link: http://cgap.nci.nih.gov/Pathways/BioCarta/h_classicPathway
Set type: pathway
Association: protein-pathway associations from curated pathways
Measurement: association by literature curation

Genes (15):
- C1QC (complement C1q C chain)
- C4A (complement C4A (Chido/Rodgers blood group))
- C1R (complement C1r)
- C8G (complement C8 gamma chain)
- C3 (complement C3)
- C1QB (complement C1q B chain)
- C1S (complement C1s)
- C7 (complement C7)
- C2 (complement C2)
- C1QA (complement C1q A chain)
- C5 (complement C5)
- C9 (complement C9)
- C6 (complement C6)
- C8B (complement C8 beta chain)
- C8A (complement C8 alpha chain)
